Organism: Mus musculus
Source: UniBind robust binding sites (part 1 of 6)
Method: ChIP-seq peaks with a well-placed motif match, within 1000 bases of a transcription start site; from most of the collection's experiments

Genes with a site, most supported first (15167):
Dst, Lrrfip1, Ptpn4, Mgst3, Ahctf1, ENSMUSG00000073486, Sde2, Bclaf1, ENSMUSG00000069713, Rwdd1, Rhobtb1, Cstb, Csnk1g2, Dohh, Fgd6, Vezt, Gm49628, Dctn2, ENSMUSG00000040195, Ehbp1, Txndc17, 4933427D14Rik, Gm57849, Ankfy1, Taok1,
Cdk12, Dusp3, Cfap97d1, Fntb, Klc1, ENSMUSG00000113830, Mplkip, Sugct, Tubb2b, Anxa7, Mapk1ip1l, ENSMUSG00000114977, Lgals3, Micu2, ENSMUSG00000097303, ENSMUSG00000102151, Kctd9, ENSMUSG00000116498, ENSMUSG00000091412, Sack1h, Plec, Atf4, Rangap1, Tob2, Gm49476,
Smdt1, Creld2, Alg12, ENSMUSG00000052414, Atf7, Calcoco1, Hapstr1, Tiam2, Hsp90ab1, Sgo1, Washc1, Uhrf2, Avpi1, Smndc1, ENSMUSG00000117768, Lrsam1, Rpl12, Psmd5, Atf2, Elmo2, Ccnl1, Gm37305, Fbxw7, Lmna, S100a3,
S100a6, Nras, Wdr77, Atp5pb, Gm42890, Tmem167b, Stxbp3, Ube2d3, 4930539J05Rik, Exo5, Fam76a, Abcb8, Slc5a6, Atraid, Rnf4, Add1, Mir7036b, Ncapg, 1600023N17Rik, Klf3, Kntc1, Rsrc2, Denr, Psph, Cct6a,
Tmem209, Ssmem1, Luc7l2, Zyx, Tmsb10, Dguok, Abtb1, Gm15612, Slc41a3, Tead4, Leng8, D030047H15Rik, Kcnn4, Rps19, Crebzf, Inppl1, ENSMUSG00000053081, Usp31, Acadsb, Ikzf5, Erlin2, Gatad2a, Jund, ENSMUSG00000080058, Cenpt,
Arv1, Ttc13, Slc44a2, Gm47204, Ireb2, Sema3b, Lamb2, Oxsr1, Gm47092, Bzw1, ENSMUSG00000093956, Mir149, Relch, Pign, Ccnt2, 2900009J06Rik, Lemd1, Gm37368, Shisa4, Cep350, ENSMUSG00000102833, Rc3h1, Tfb2m, Cnst, D730003I15Rik,
Tspyl1, Fyn, Septin10, Sowahc, Psap, Hk1, Hk1os, Adamtsl5, Zbtb7a, Tmcc3, Dyrk2, Xpot, Rnf41, Pym1, Tbrg4, Actr2, Pus10, Pex13, Gm8098, Tom1l2, Drc3, Usp22, Slc25a35, Myo1c, Phf12,
Traf4, Erbb2, Eif1, Cavin1, Kpna2, Cacng1, Jmjd6, Mettl23, Sec14l1, Gm36495, Klf11, Lrr1, Gm11042, ENSMUSG00000113031, Gm48296, Gm10433, Zfp839, Eif5, BC005537, Gm47730, Rnf44, Zfp367, Gm47513, Ice1, Gpbp1,
Nnt, ENSMUSG00000116207, Dennd6a, ENSMUSG00000115209, Ift88, Sap18, Mir3077, Wdfy2, Mir8098, Fdft1, Cdca2, 9930012K11Rik, Tpt1, Gm4285, Pibf1, Dis3, Rap2a, Cpq, Klf10, Azin1, Gm49077, Has2os, Ndrg1, Puf60, Myh9,
Lgals1, Tef, Aco2, Phf5a, Srebf2, A4galt, Selenoo, 4930578M01Rik, Spryd3, Itgb7, Cpped1, Marf1, Mir484, A230028O05Rik, Vgll3, Cct8, B130034C11Rik, Rsph3a, Gm1604a, Lnpep, Spsb3, Nubp2, Crebrf, ENSMUSG00000117575, Gm50017,
Zfp414, Cenpq, Mmut, Cd2ap, Polr1c, Yipf3, Sh3gl1, Fer, A930002H24Rik, Vapa, Rbm27, Gm4013, Lmnb1, Mbd2, Rin1, Cfl1, ENSMUSG00000043488, Neat1, ENSMUSG00000098986, Ehd1, Gm14963, Otub1, Ahnak, Fth1, Sgms1,
Myof, Mms19, Ubtd1, Chuk, Abi1, Paxx, Slc2a6, Sptan1, Ass1, Golm2, Gm14019, Polr1b, Dstn, Gins1, Asxl1, 2500004C02Rik, Zc2hc1a, Ttc14, Larp1b, Rab33b, Gm38160, Dclk1, Wwtr1, Rnf13, Pygo2,
Prkab2, Ddx20, Agl, Camk2d, Sh3glb1, Rps20, Gm24016, Dnaja1, Mir207, Kif24, Nudt2, Snapc3, Foxj3, Frg2f1, Zmpste24, Gale, Crocc, Nol9, Tas1r1, Icmt, Ccnl2, ENSMUSG00000106269, 5031425E22Rik, Ppm1g, Nop14,
Grk4, Tbc1d14, ENSMUSG00000097640, ENSMUSG00000106205, Ccng2, Taok3, Fbxw8, Gm38102, Slc15a4, Gm43474, Por, Sun1, Get4, Ap5z1, Usp12, ENSMUSG00000104845, Tmem168, Stmp1, Crbn, C2cd5, Zfp28, Chmp2a, Clptm1, Akt2, Bcat2,
Klf13, Chsy1, Asb7, Lins1, Mef2a, Abhd2, ENSMUSG00000108387, Iqgap1, Fah, Sec23ip, Gm44672, Bet1l, Ric8a, Rassf7, Ankrd10, Mir7238, Letm2, ENSMUSG00000043794, Thap1, Sugp1, Mau2, Armc6, Sugp2, Dnajb1, Gm37352,
G430095P16Rik, Vps35, Orc6, Aktip, Nol3, Hsbp1, Itgb1, Fdx2, Gm49373, Kri1, Herpud2, Gm29642, Kmt2a, ENSMUSG00000110773, Cryab, Hspb2, Pkm, Rpl4, Zwilch, Tipin, Trip4, Csnk1g1, Lrrc1, ENSMUSG00000099094, Rhoa,
Tcta, Map4, Fbxl2, Suv39h1, Mid1ip1, Bcap31, Abcd1, Mybl1, Jph1, Sema4c, Tsga10, Gm26805, Mir6349, Coq10b, ENSMUSG00000103030, Idh1, Pikfyve, ENSMUSG00000093843, Gm29358, Cnot9, Usp37, Prkag3, Des, Stk11ip, Mterf4,
Gm28535, Hdlbp, Septin2, Sept2, Epb41l5, Dars1, Yod1, Elk4, Mybph, Cyb5r1, Ddx59, 9230116N13Rik, Swt1, Trmt1l, Zbtb37, Gas5, Gm26224, Gorab, Dcaf6, Mpc2, Drc8, Lamb3, Fbxo30, ENSMUSG00000097007, Aig1,
Cited2, Arhgap18, Dse, Snx3, Ddx50, Hnrnph3, Pbld2, Ube2d1, Prmt2, Pcnt, Pofut2, Gm10941, Agpat3, Cdc34, Arid3a, Rps15, Klf16, Mob3a, Izumo4, Slc39a3, Pias4, Hmg20b, Mir1191b, Polr3b, ENSMUSG00000097309,
ENSMUSG00000054027, Ppp1r12a, Krr1, Nup107, Cand1, Ctdsp2, Mbd6, ENSMUSG00000092593, Mars1, Stat2, Xbp1, Ogdh, Ppp3r1, Rab1a, Sertad2, Ppp4r3b, ENSMUSG00000086725, Ubtd2, Zfp62, Mgat1, Ube2b, Gm12204, Mir7671, Cdc42se2, Guk1,
Myh10, Kctd11, Pimreg, Cluh, Mir22hg, Myo18a, Usp32, Bcas3, Cltc, Nfe2l1, Kpnb1, Arhgap23, Pip4k2b, Mir8102, Lasp1, Rara, Nkiras2, Atxn7l3, Fzd2, Bptf, Amz2, Btbd17, Nherf1, Nat9, Slc38a12,
Alyref, Anapc11, Tbcd, Arl4a, Arl4aos, Nrcam, Fkbp3, ENSMUSG00000099250, ENSMUSG00000105145, ENSMUSG00000105398, Pcnx4, Susd6, Gm47941, Angel1, Cipc, Gm10432, Hsp90aa1, Cdc42bpb, Inf2, Cdca4, Crip1, Esyt2, Gm48079, Sp4, Gm47507,
Larp4b, Gm48890, Gm47523, ENSMUSG00000097375, Gm37238, Grk6, Naa35, Tut7, ENSMUSG00000114354, Cdc14b, 1810034E14Rik, Slc12a7, Tent2, F2rl1, Cert1, Gm48133, Zswim6, Hmgcs1, Il3ra, Gm48860, Ppp3cb, 1810062O18Rik, Plau, Vcl, Tkt,
Anxa8, Sncg, Ccser2, Samd4, ENSMUSG00000115100, Nup58, Dleu2, Pdlim2, Diaph3, Lmo7, Rimoc1, Gm2093, Oxct1, ENSMUSG00000087221, Myo10, Retreg1, Rnf19a, Pabpc1, Lrp12, Oxr1, ENSMUSG00000097232, Eif3e, Dscc1, Cyrib, ENSMUSG00000116289,
Zfat, ENSMUSG00000093387, Mafa, Iqank1, Arhgap39, Gga1, Tmem184b, Kdelr3, Gm49520, Mief1, Rps19bp1, Adsl, Rbx1, Poldip3, Rnu12, Tspo, Parvb, Lncppara, Pim3, Tubgcp6, Gm49173, Slc38a2, Gm38144, Prkag1, Tuba1b,
Tuba1a, Gm49450, 1700120C14Rik, Mcrs1, Larp4, ENSMUSG00000100084, Pcbp2, Hoxc13, Carhsp1, Mrtfb, Tra2b, Ncbp2, Ncbp2as2, Cblb, Nfkbiz, Zfp654, Cggbp1, Itsn1, Cryzl1, ENSMUSG00000097768, Vps26c, Tfb1m, 1700102H20Rik, Gm49808, Zfp53,
Zfp948, Hcfc1r1, Thoc6, Tnfrsf12a, Amdhd2, Rps2, Snora64, Snora78, ENSMUSG00000090101, Mapk8ip3, Cramp1, Ift140, Mcrip2, Itpr3, Rab44, BC004004, Gm26885, Pim1, U2af1, Gm49999, Ndufa7, Rps28, Ppp1r18, Mymx, Ccnd3,
Plin3, Gm49887, Alkbh7, Ralbp1, Tgif1, Myl12b, Gm25406, Cyp1b1, Atl2, Thada, Svil, Zfp438, Thoc1, Reep5, Matr3, Afap1l1, Adrb2, Gm9949, Nars1, Cxxc1, Zbtb7c, Cndp2, Lrfn4, Mus81, ENSMUSG00000117966,
Vps51, Ppp2r5b, Fads3, Vps37c, Osbp, Psat1, Apba1, Ankrd1, Hells, R3hcc1l, Armh3, 4930505N22Rik, Pprc1, Vwa2, Ablim1, Fam107b, Pfkfb3, Vim, 4930426L09Rik, Pip4k2a, Otud1, Uap1l1, Med22, Rpl7a, Gm23969,
Cercam, Tbc1d13, ENSMUSG00000081421, Rpl35, Ubr3, Dcaf17, Mettl8, Cnot12, Cd82, Cd44, Dnajc17, Zfyve19, Ctxn2, Ciao1, Tmem127, Zc3h6, Gm10762, Tmx4, Epb41l1, Src, Sdc4, Rbm38, Stx16, Psma7, Ss18l1,
Osbpl2, Hps3, Anxa5, 1810062G17Rik, Mir7009, Hspa4l, Commd2, Rusc1, Gm15417, Tpm3, S100a11, Mir7014, Slc22a15, Sike1, Rbm15, Sass6, Trmt13, Papss1, Metap1, Kyat3, Zzz3, Asph, ENSMUSG00000092724, Mms22l, Dnajb5,
Tpm2, Erp44, Invs, Nipsnap3b, Prpf4, Cdc26, Kdm4c, ENSMUSG00000085482, Ift74, Mysm1, ENSMUSG00000086251, Cpt2, Eps15, Prdx1, Urod, Hectd3, Nfyc, Zfp69, Zc3h12a, Map7d1, Smim12, Sync, Cdc42, 1700013G24Rik, Mfn2,
Paxip1, Ost4, Gpn1, ENSMUSG00000107142, Fgfr3, Sgcb, Gm43799, Hnrnpd, Tmem175, Gak, Pole, Pxmp2, Fbrsl1, Gm42596, Tfip11, Wsb2, Tmem120b, AI480526, 4932422M17Rik, Mlxip, Gm15747, Sbno1, ENSMUSG00000099144, Sbds, Tyw1,
Limk1, Abhd11, Styxl1, Mdh2, Hspb1, Lrwd1, Alkbh4, Gnb2, ENSMUSG00000090873, Epo, Cnpy4, Taf6, Chst12, Actb, Rpl21, Uspl1, Mm2pr, Tex26, Lsm8, ENSMUSG00000106874, Lncpint, Zfp212, Osbpl3, Scrn1, Herc3,
Chmp3, ENSMUSG00000107406, Kdm3a, Dctn1, Nagk, Dysf, Gm44207, Xpc, Lsm3, Eogt, Gm44065, Tmf1, Lmcd1, Cops7a, Gapdh, Foxm1, Myadm, Isoc2a, Lig1, Zswim9, Zc3h4, Dmpk, Opa3, Vasp, Hnrnpl,
Yif1b, Gm26920, Zfp566, Lgi4, Cebpg, ENSMUSG00000108333, Zfp788, Klk11, Pih1d1, Aldh16a1, Mphosph10, Mcee, Wdr73, ENSMUSG00000109383, Tlnrd1, Rpl27a, Rnf141, Ctr9, Btbd10, Far1, 1110004F10Rik, ENSMUSG00000087621, Kdm8, Nupr1, AI467606,
Prss36, 2310057M21Rik, Pgghg, Mir210, Tnni2, Mrgpre, Insr, Efnb2, ENSMUSG00000040467, Ing1, Mir1968, Upf3a, Lsm1, Bag4, Eif4ebp1, Neil3, Sap30, Mfap3l, ENSMUSG00000109930, Map1s, Pgls, Ap1m1, Med26, Gipc1, Adgre5,
Cnep1r1, Pdp2, Nqo1, Wwp2, Gse1, 1700016A09Rik, Map1lc3b, Banp, Gm27011, Tubb3, Tmem123, Cdc37, Rab3d, Ift46, Ube4a, Usp28, Cul5, Gm16124, Stoml1, Nptn, Uaca, Glce, Mir5133, Gm2553, Eef1a1,
Copb2, ENSMUSG00000051074, Ndufaf3, ENSMUSG00000103103, Als2cl, Tmie, Cnot10, Plxna3, Prkx, Acot9, Xkr4, Sox17, Gm37587, Mrpl15, Lypla1, Gm37988, Tcea1, Rgs20, Rb1cc1, ENSMUSG00000090031, Pcmtd1, ENSMUSG00000097797, Rrs1, Vcpip1, Gm39590,
Sgk3, Snhg6, Tcf24, ENSMUSG00000104025, Cops5, Cspp1, Arfgef1, Prex2, Sulf1, Slco5a1, Gm37162, Ncoa2, Tram1, Lactb2, Msc, ENSMUSG00000054493, Kcnb2, Sbspon, Rpl7, Stau2, Ube2w, Gm38342, Eloc, D030040B21Rik, Tmem70,
Gm28785, Crispld1, Gm16070, Paqr8, 6720483E21Rik, Efhc1, Tram2, Gm28287, ENSMUSG00000102766, Ogfrl1, B3gat2, Sdhaf4, ENSMUSG00000102495, Fam135a, Gm37580, Lmbrd1, Gm9443, Gm37906, Phf3, Ptp4a1, Prim2, 1700001G17Rik, Rab23, Bag2, Zfp451,
Bend6, Ptpn18, Amer3, ENSMUSG00000045815, Arhgef4, Smim39, Plekhb2, Gm37146, Hs6st1, Uggt1, Arid5a, Cnnm4, Cnnm3, Ankrd39, Fam178b, Cox5b, Actr1b, Tmem131, Vwa3b, Inpp4a, ENSMUSG00000102231, Mgat4a, Lipt1, Mrpl30, Mitd1,
Eif5b, Txndc9, Aff3, Chst10, Rpl31, Tbc1d8, Cnot11, Rnf149, Rfx8, Map4k4, Slc67a2, Gpr45, Tgfbrap1, AI597479, Uxs1, Tpp2, Tex30, Wdr75, Slc39a10, Tmeff2, Nabp1, Gm28323, Myo1b, Stat4, Stat1,
Nab1, Nemp2, Mfsd6, Inpp1, Hibch, Ormdl1, Pms1, Gm28778, Asnsd1, Gm28551, Asdurf, Stk17b, Hecw2, Ccdc150, Gtf3c3, Pgap1, Ankrd44, Sf3b1, Hspd1, Hspe1, Mob4, Mars2, Boll, Plcl1, Satb2,
1700066M21Rik, 4930558J18Rik, Spats2l, Kctd18, Sgo2a, Clk1, Ppil3, Nif3l1, Cflar, Stradb, Trak2, Tmem237, ENSMUSG00000097573, Als2, Cdk15, Fzd7, Nop58, Bmpr2, Fam117b, Nbeal1, Cyp20a1, Abi2, Raph1, Nrp2, Ino80d,
Ino80dos, Cmklr2, Zdbf2, ENSMUSG00000087561, ENSMUSG00000092705, Klf7, Creb1, Mettl21a, Gm28982, ENSMUSG00000102140, Fzd5, Plekhm3, Bard1, Atic, ENSMUSG00000101764, Mreg, ENSMUSG00000094050, Xrcc5, Smarcal1, Igfbp2, Tns1, Arpc2, Aamp, Pnkd, Tmbim1,
Ctdsp1, Zfp142, Bcs1l, Cyp27a1, Wnt6, ENSMUSG00000099472, Wnt10a, Gm16582, Cdk5r2, Fev, Cryba2, Mir375, Ihh, Zfand2b, Abcb6, Ankzf1, Atg9a, Glb1l, Stk16, ENSMUSG00000099204, Tuba4a, Dnajb2, Dnpep, Speg, Chpf,
Tmem198, Obsl1, Slc4a3, Mir6352, Epha4, Gm28386, Gm28387, Rnf228, Sgpp2, Wdfy1, ENSMUSG00000104497, Serpine2, Cul3, Irs1, Mff, ENSMUSG00000097564, Gm28942, Agfg1, ENSMUSG00000093782, Slc19a3, Ccl20, Pid1, Dner, Mir5126, Trip12,
Fbxo36, Slc16a14, ENSMUSG00000092932, Cab39, Itm2c, B3gnt7, Gm28626, Nucleolin, ENSMUSG00000073627, Ptma, Dis3l2, Ecel1, Chrnd, Chrng, Eif4e2, Efhd1, Efhd1os, Gigyf2, Ngef, Inpp5d, Dgkd, Dnajb3, Hjurp, Arl4c, 1700067G17Rik,
Sh3bp4, Agap1, LOC102637806, Ackr3, Cops8, Ube2f, Scly, Erfe, Ilkap, Hes6, Ift54, Asb1, Gm37600, Hdac4, Ndufa10, Cops9, Gpc1, ENSMUSG00000101995, Ankmy1, Dusp28, Gpr35, Sned1, Pask, Ppp1r7, Farp2,
Stk25, Gm28536, Bok, Thap4, Atg4b, Dtymk, Ing5, D2hgdh, Fam174a, Slco4c1, Panct2, Macir, Gm53038, Gin1, Ppip5k2, Rnf152, Gm17634, Zcchc2, Gm7160, Phlpp1, Gm20753, Kdsr, Serpinb5, Dsel, ENSMUSG00000097648,
Tsn, Clasp1, Tfcp2l1, Gli2, Ralb, Gm27184, Tmem185b, Tmem177, Cfap221, Tmem37, Steap3, Celrr, Insig2, Gm37174, Ccdc93, Actr3, Slc35f5, Lypd1, Tmem163, Zranb3, R3hdm1, Ubxn4, AA986860, Mapkapk2, Eif2d,
Rassf5, Pm20d1, Slc45a3, Gm29103, Mir135b, ENSMUSG00000101549, Nuak2, F730311O21Rik, Tmcc2, Dstyk, Cntn2, Mdm4, Gm29257, Pik3c2b, Ppp1r15b, Gm26616, Plekha6, Zbed6, Zc3h11a, Atp2b4, Optc, Btg2, Myog, Ppfia4, Adipor1,
Klhl12, Gm37935, Rabif, Mgat4e, Kdm5b, Syt2, Gm26783, Ppp1r12b, Lgr6, ENSMUSG00000097988, Arl8a, Gm26642, Elf3, Rnpep, Timm17a, Ipo9, Nav1, ENSMUSG00000054412, Csrp1, Phlda3, Lad1, Pkp1, Tmem9, Cacna1s, Kif21b,
Gm15850, Inava, Gpr25, Camsap2, Zfp281, Platr23, ENSMUSG00000097113, ENSMUSG00000097448, Nr5a2, Rnu7-ps3, Nek7, 2310009B15Rik, Dennd1b, Gm37045, Aspm, Kcnt2, Cdc73, Uchl5, Ro60, Gm29170, Rgs2, Tpr, Odr4, Ivns1abp, ENSMUSG00000100954,
Rnf2, ENSMUSG00000103238, Niban1, Edem3, 2810414N06Rik, 1700025G04Rik, Tsen15, Colgalt2, Arpc5, Rgl1, Smg7, Lamc2, Lamc1, Gm46246, Shcbp1l, Npl, Glul, Mir8114, Teddm2, Gm25336, Gm9530, Ier5, BC034090, Xpr1, Lhx4,
Qsox1, Tor1aip1, Tor1aip2, Tdrd5, ENSMUSG00000103705, Axdnd1, Soat1, Abl2, Tor3a, Fam20b, Ralgps2, Cryzl2, 4930523C07Rik, ENSMUSG00000104111, Mrps14, Rabgap1l, Cenpl, Dars2, Klhl20, Ankrd45, Prdx6, Suco, Pigc, Gm38304, Mettl13,
Vamp4, Kifap3, Scyl3, Mettl18, Firrm, Slc19a2, Ccdc181, Atp1b1, Gm26685, Sft2d2, Tiprl, Mpzl1, Gm37559, Rcsd1, Pou2f1, Gm26665, Styxl2, Gpa33, Mael, ENSMUSG00000091393, Tada1, Pogk, Fam78b, Gm16701, ENSMUSG00000102548,
Uck2, ENSMUSG00000102909, Mir6347, Tmco1, Aldh9a1, Lmx1a, Nuf2, Hsd17b7, 3110045C21Rik, Uap1, Gm37748, Uhmk1, 4930500M09Rik, Dusp12, Gm26620, Cfap126, Mpz, Sdhc, Tomm40l, B4galt3, Usp21, Dedd, Pfdn2, Nit1, Usf1,
Tstd1, F11r, Alyref2, ENSMUSG00000091993, ENSMUSG00000094668, Vangl2, Pex19, Dcaf8, Pea15a, ENSMUSG00000092085, Igsf8, Gm36937, Pigm, Gm7804, Igsf9, Tagln2, Cfap45, Dusp23, ENSMUSG00000088813, Cadm3, Fmn2, Fh1, Opn3, Chml, Pld5,
Gm38101, Akt3, Adss2, Desi2, 4930527J03Rik, Cox20, ENSMUSG00000086350, Kif26b, Smyd3, Sccpdh, Cdc42bpa, Psen2, Gm31728, ENSMUSG00000055676, Stum, Parp1, Lin9, Acbd3, Gm38293, H3f3a, H3f3aos, Lefty1, Tmem63a, Nvl, Cnih4,
Wdr26, Cnih3, Lbr, Gm5533, ENSMUSG00000103722, Enah, Degs1, Fbxo28, Trp53bp2, ENSMUSG00000073482, ENSMUSG00000102234, Capn2, Susd4, Tlr5, Disp1, Aida, Brox, Mia3, Dusp10, 1700056E22Rik, Mtarc2, Mark1, Rab3gap2, Iars2, Gm37785,
Eprs1, ENSMUSG00000097261, Slc30a10, Gm2061, Rrp15, ENSMUSG00000097784, Kcnk2, ENSMUSG00000104507, Cenpf, Ptpn14, Smyd2, Prox1, Gm28172, Prox1os, Rps6kc1, Angel2, Vash2, Flvcr1, ENSMUSG00000097845, Tatdn3, Nsl1, Batf3, Atf3, Nenf, Pacc1,
Lpgat1, ENSMUSG00000095504, Nek2, Gm38037, Slc30a1, 1700034H15Rik, Rcor3, A730013G03Rik, Syt14, Utp25, Irf6, A130010J15Rik, G0s2, Plxna2, Cd34, A330023F24Rik, Gm16897, Cr1l, Plekhg1, Mthfd1l, Akap12, Zbtb2, Rmnd1, Dcph1, Ccdc170,
Gm22739, Syne1, Fbxo5, Mtrf1l, Rgs17, Cnksr3, Ulbp1, Lrp11, Pcmt1, Nup43, Lats1, Katna1, Ginm1, B430219N15Rik, Tab2, Ust, Gm26674, Sash1, Stxbp5, ENSMUSG00000112146, Epm2a, Utrn, B230208H11Rik, Stx11, Ltv1,
Phactr2, Fuca2, Adat2, Pex3, Hivep2, Adgrg6, C330004P14Rik, Txlnb, Gm20655, Heca, Abracl, Reps1, Ect2l, Ccdc28a, ENSMUSG00000096977, Nhsl1, Hebp2, Arfgef3, Gm32926, Perp, Tnfaip3, Ifngr1, Map3k5, Map7, Pde7b,
Ahi1, Gm48189, Myb, Hbs1l, Sgk1, E030030I06Rik, Raet1e, H60b, Tbpl1, LOC139637970, Eya4, Rps12, Gm23130, Gm40614, Stx7, Ccn2, Enpp1, ENSMUSG00000111970, Epb41l2, Gm9767, Tmem200a, Ptprk, Mtcl3, ENSMUSG00000056316, Echdc1,
ENSMUSG00000110830, Rnf146, Gm30698, Cenpw, Trmt11, Ncoa7, Hey2, Hddc2, Tpd52l1, Rnf217, Nkain2, Clvs2, Gm15939, Rsph4a, Zup1, Gm26564, Nt5dc1, Hs3st5, Hdac2, ENSMUSG00000046463, Tube1, Fam229b, ENSMUSG00000111877, ENSMUSG00000111358, Rev3l,
Traf3ip2os1, Slc60a2b, ENSMUSG00000097890, Mfsd4b2, Mfsd4b3-ps, Slc60a2a, Slc16a10, Amd1, Cdk19, ENSMUSG00000038491, Mettl24, Fig4, Ak9, Zbtb24, Smpd2, Ppil6, Cd164, Cep57l1, Sesn1, Armc2, 1700016J18Rik, Foxo3, Afg1l, Ostm1, Sobp,
9030612E09Rik, Pdss2, Bend3, Mtres1, Cd24a, ENSMUSG00000111377, Qrsl1, Rtn4ip1, Crybg1, Atg5, Mir1929, Prdm1, Gm47389, Prep, Popdc3, Gm15934, Lin28b, Hace1, Ascc3, Dcbld1, Gopc, Nus1, Zfa-ps, Slc35f1, Cep85l,
Gm47641, Man1a, Gm16998, Msl3l2, Tbc1d32, Gja1, Serinc1, Duxf3, Gcc2, Lims1, Ranbp2, Ccdc138, Sh3rf3, ENSMUSG00000055958, Micu1, Dnajb12, Ddit4, Anapc16, Ascc1, Spock2, Chst3, Slc29a3, ENSMUSG00000112592, Unc5b, Pcbd1,
Adamts14, Nodal, Eif4ebp2, Lrrc20, D830039M14Rik, Ppa1, Sar1a, ENSMUSG00000112581, Aifm2, Col13a1, Fam241b, Neurog3, Tspan15, Vps26a, Stox1, Ccar1, Gm26479, Tet1, Slc25a16, Rufy2, Gm16143, Herc4, ENSMUSG00000045391, Sirt1, Ctnna3,
1110002J07Rik, Gm26576, Gm31763, Reep3, Jmjd1c, Nrbf2, Egr2, Zfp365, Rtkn2, Arid5b, Cabcoco1, Gm33035, A930033H14Rik, Cdk1, Ank3, Ccdc6, Slc16a9, Fam13c, Gm33979, Tfam, Gm20609, Ipmk, Gnaz, Bcr, Specc1l,
Adora2a, Snrpd3, Gucd1, Lrrc75b, Susd2, Gstt2, Mif, Smarcb1, Mmp11, Chchd10, Gm867, Gm16220, Zfp280b, Gm16222, Slc5a4a, Dip2a, LOC139637955, Mcm3ap, Ybey, Lss, Col6a2, Pcbp3, Slc19a1, Pttg1ip, Sumo3,
Gm49325, Ube2g2, Lrrc3, Cfap410, Pfkl, Aire, Dnmt3l, Icosl, Gatd3a, Pwp2, Trappc10, ENSMUSG00000112641, Rrp1, Pdxk, Hacl2, Syde1, ENSMUSG00000112021, Gm30400, Slc1a6, Plpp2, Mier2, C2cd4c, Shc2, Gm47163, Madcam1,
Tpgs1, Bsg, Gm25794, Hcn2, Rnf126, Fstl3, Gm48495, Misp, Plppr3, Med16, ENSMUSG00000095023, Kiss1r, R3hdm4, Wdr18, Cnn2, Arhgap45, Polr2e, Gpx4, Sbno2, Stk11, Cbarp, Atp5f1d, Cirbp, Fam174c, Efna2,
Pwwp3a, Gamt, Dazap1, 2310011J03Rik, Pcsk4, Reep6, Plk5, Gm15124, Gm15123, Mex3d, Mbd3, ENSMUSG00000089228, Onecut3, Abhd17a, Gm29093, Adat3, Scamp4, Gm49322, Btbd2, Mknk2, Ap3d1, Dot1l, Oaz1, Sppl2b, Lsm7,
Lmnb2, Diras1, Gm16099, Thop1, Map2k2, Eef2, Dapk3, Atcay, Zfr2, Matk, Apba3, Mrpl54, Tjp3, Pip5k1c, Gipc3, Mfsd12, Smim44, Gm16104, Nfic, Celf5, Gm47697, Tle5, Tle2, Gm15917, Tle6,
BC025920, Sirt6, Ankrd24, AU041133, Uqcc6, Glt8d2, Hcfc2, Nfyb, Gm47560, 1700028I16Rik, Txnrd1, Gm38560, Chst11, Slc41a2, Nopchap1, Washc4, Appl2, 1500009L16Rik, Nuak1, Gm47962, ENSMUSG00000111514, Ckap4, Tcp11l2, Ric8b, Fhl4,
Tmem263, Cry1, Abtb3, Pwp1, Prdm4, Hsp90b1, Ttc41, ENSMUSG00000092686, 1700113H08Rik, Ascl1, Dram1, Gnptab, Sycp3, Gm48108, Gm29807, Arl1, Gm4925, Scyl2, 1500026H17Rik, Anks1b, Ikbip, Apaf1, Slc25a3, Tmpo, Nedd1,
Cdk17, Hal, Amdhd1, Ccdc38, ENSMUSG00000090159, Usp44, Gm18391, Nr2c1, Cep83, Cep83os, Plxnc1, Cradd, Socs2, Ube2n, Nudt4, Gm47725, Eea1, Gm48427, Gm33782, Dusp6, ENSMUSG00000112082, Gm34983, Kitl, Alx1, Slc6a15,
Gm15666, Tmtc2, Gm15663, Pawr, Gm23105, Syt1, E2f7, Csrp2, Zdhhc17, Osbpl8, Nap1l1, Gm28592, Kcnc2, Atxn7l3b, ENSMUSG00000097185, Tbc1d15, Rab21, ENSMUSG00000112301, Tmem19, Zfc3h1, Kcnmb4, Kcnmb4os2, Cnot2, Gm31593, Rab3ip,
ENSMUSG00000112627, Cct2, Frs2, Yeats4, Gm48772, Cpsf6, Cpm, Mdm2, Slc35e3, Gm47899, Rap1b, 4933411E08Rik, Saxo6, Gm4065, Grip1, Irak3, Llph, Hmga2, Gm15910, Msrb3, ENSMUSG00000086522, Lemd3, Gm48435, Gns, Rassf3,
ENSMUSG00000111926, Gm35696, D930020B18Rik, Kics2, Srgap1, Rxylt1, Ppm1h, Mir8104, Mon2, Usp15, ENSMUSG00000099088, Gm4129, Atp23, Gm30539, Gm47972, Tsfm, Mettl1, Eef1akmt3, Marchf9, Cdk4, Agap2, Os9, Slc26a10, Arhgef25, Dtx3,
F420014N23Rik, Pip4k2c, Kif5a, ENSMUSG00000098057, Arhgap9, Gli1, R3hdm2, Nxph4, Lrp1, Stat6, ENSMUSG00000087163, Naca, Ptges3, Atp5f1b, Snord59a, ENSMUSG00000111947, Baz2a, Rbms2, Gls2, Spryd4, Timeless, Pan2, Cnpy2, Cs, Coq10a,
Ankrd52, ENSMUSG00000088393, Nabp2, Myl6, Myl6b, Gm29585, Zc3h10, Rpl41, Pa2g4, Erbb3, Suox, Rab5b, Cdk2, Dgka, Tmem198b, Gdf11, Cd63, Bloc1s1, Itga7, Eif4enif1, Drg1, Patz1, Limk2, Rnf185, 8430429K09Rik,
Selenom, Smtn, Morc2a, Tug1, Osbp2, 4921536K21Rik, Dusp18, Slc35e4, Tcn2, Sec14l4, Rnf215, Sf3a1, Ccdc157, Castor1, Lif, Hormad2, Mtmr3, Ascc2, Nf2, Nipsnap1, Thoc5, Nefh, Ap1b1, Gas2l1, Ewsr1,
Rhbdd3, Emid1, Kremen1, ENSMUSG00000118486, Znrf3, Gm11962, Ccdc117, Mrps24, Urgcp, Ube2d-ps, Dbnl, Aebp1, Pold2, Ykt6, Ddx56, Zmiz2, Ppia, H2az2, ENSMUSG00000086839, Purb, Snora9, Snhg15, Ccm2, Gm24000, ENSMUSG00000084231,
Nacad, Adcy1, Igfbp3, Tns3, Hus1, Upp1, Ikzf1, ENSMUSG00000085652, Fignl1, Grb10, Cobl, Egfr, Fbxo48, Eldr, Pno1, Dnaaf10, C1d, Gm12017, 8430419K02Rik, Meis1, Spred2, ENSMUSG00000085035, Cep68, Slc1a4, Aftph,
Lgalsl, Gm12037, Peli1, Vps54, Ugp2, Gm12043, Wdpcp, Mdh1, Otx1, Tmem17, Gm12052, B3gnt2, Commd1, Commd1b, Cct4, Fam161a, ENSMUSG00000085665, Xpo1, Usp34, Ahsa2, 1700030C12Rik, Gm47279, Sanbr, Rel, Papolg,
ENSMUSG00000084769, ENSMUSG00000055010, ENSMUSG00000085167, Bcl11a, Gm12065, Fancl, ENSMUSG00000032889, Ccdc85a, Pnpt1, Ccdc88a, Prorsd1, ENSMUSG00000085165, Rps27a, Clhc1, Rtn4, Eml6, Sptbn1, Cimip6, Acyp2, ENSMUSG00000083990, Psme4, Asb3, Gpr75, 4930524B15Rik, Nsg2,
Rhbdf1, Mpg, Sh3pxd2b, Stk10, Fbxw11, Fgf18, Npm1, Ranbp17, ENSMUSG00000073052, Spdl1, Pank3, Rars1, Wwc1, Mat2b, Gabrb2, Ccnjl, Adra1b, Ublcp1, Rnf145, Clint1, Lsm11, Thg1l, Sox30, Adam19, Rpl9-ps2,
Trim7, Cdk2ap1rt, Cnot6, Gfpt2, Mapk9, Rnf130, Gm12194, Tbc1d9b, Mrnip, Sqstm1, Mgat4b, Gm26542, Maml1, Canx, Hnrnph1, Rufy1, Adamts2, ENSMUSG00000085564, Zfp2, Clk4, Msantd5l, Col23a1, Phykpl, Rmnd5b, N4bp3,
D930048N14Rik, Sec24a, Xtbd1, Cdkl3, Ppp2ca, ENSMUSG00000093006, Tcf7, Vdac1, 9530068E07Rik, Aff4, Uqcrq, Sowaha, ENSMUSG00000054450, Septin8, Kif3a, A430108G06Rik, Rad50, Irf1, ENSMUSG00000081098, Slc22a4, P4ha2, ENSMUSG00000060068, Acsl6, Fnip1, Rapgef6,
Lyrm7, Hint1, Tnip1, Anxa6, Gm2a, Slc36a3os, G3bp1, Mfap3, Fam114a2, Galnt10, ENSMUSG00000086933, 2010001A14Rik, Sap30l, Hand1, Larp1, Gm12247, Zfp672, ENSMUSG00000087347, Sh3bp5l, Rnf187, H2bc27, Obscn, Iba57, Mrpl55, 2610507I01Rik,
Arf1, Snap47, Jmjd4, Zfp867, Zkscan17, 4933439C10Rik, Mprip, Pld6, Flcn, ENSMUSG00000087249, Cops3, Med9, Med9os, Rasd1, Pemt, Rai1, 4930412M03Rik, Gid4, Atpaf2, Alkbh5, Llgl1, Flii, Mief2, Mir5100, Tmem11,
Natd1, Kcnj12, Aldh3a2, Slc47a1, Gm45605, Mapk7, B9d1, ENSMUSG00000060808, Epn2, Sack1g, Prpsap2, Ulk2, Akap10, Specc1, Adora2b, Zswim7, Ttc19, Ncor1, Ubb, ENSMUSG00000087120, Trpv2, Snord49b, Snord49a, 2410006H16Rik, Lrrc75a,
Mmgt2, Trim16, Tvp23b, ENSMUSG00000086677, Pmp22, ENSMUSG00000085113, Hs3st3b1, Cox10, ENSMUSG00000087497, Hs3st3a1, Arhgap44, Map2k4, Zkscan6, Shisa6, Tmem220, Gas7, Usp43, ENSMUSG00000055134, Stx8, Cfap52, Gm12303, Ntn1, Pik3r5, Mfsd6l, Ndel1,
Arhgef15, Rangrf, Pfas, Ctc1, Aurkb, Borcs6, ENSMUSG00000072809, Gm12306, Vamp2, Per1, 9130213A22Rik, Cntrob, Trappc1, Rnf227, Chd3, Tmem88, Efnb3, Atp1b2, Mpdu1, Mir1934, Cd68, Senp3, Tnfsf13os, Tnfsf13, Tnfsfm13,
Tnfsf12, Polr2a, Zbtb4, Chrnb1, Tmem102, Nlgn2, Tmem256, Plscr3, Med11, Pfn1, Gm12319, Eno3, 9230020A06Rik, Wscd1, Pitpnm3, Med31, 4930563E22Rik, Slc13a5, ENSMUSG00000086951, Xaf1, Smtnl2, Mybbp1a, Ube2g1, Rap1gap2, Ccdc92b,
Pafah1b1, Mettl16, Mnt, Tsr1, Sgsm2, Srr, Smg6, 1700016P03Rik, Mir132, Mir212, Ovca2, Dph1, Rpa1, Smyd4, Wdr81, Mir22, Rilp, Slc43a2, ENSMUSG00000109715, Inpp5k, Crk, Ywhae, Rflnb, Tlcd3a, Dbil5,
Gemin4, Glod4, Mrm3, Abr, Gosr1, Cpd, Blmh, Ssh2, Coro6, Git1, Trp53i13, ENSMUSG00000081924, Pipox, Sez6, Flot2, Mir144, ENSMUSG00000070065, ENSMUSG00000104813, Eral1, Fam222b, Tlcd1, Mir7653, Rab34, Proca1, Supt6,
Sdf2, Bltp2, Spag5, Aldoc, Pigs, Unc119, Slc13a2, Slc46a1, Poldip2, Vma12, Ift20, Tnfaip1, Tmem97, Nlk, Lyrm9, Ksr1, Nf1, Rab11fip4, Gm25867, ENSMUSG00000084969, Crlf3, Tefm, Rnf135, Rhbdl3, 5730455P16Rik,
Psmd11, Cdk5r1, Myo1d, Tmem98, Asic2, Gm38577, Lig3, Gm11423, Rffl, Slfn10, Mmp28, Heatr6, Ddx52, Synrg, Tada2a, Aatf, Lhx1, Lhx1os, Mrm1, Dhrs11, 4930502E09Rik, Ggnbp2, Myo19, Pigw, Appbp2,
Appbp2os, Brip1, Brip1os, Ints2, Med13, Rnft1, Vmp1, Ptrh2, Dhx40, Mmd, Hlf, Tom1l1, Utp18, Mbtd1, Nme2, Nme1, Nme1-nme2, Spag9, B230206L02Rik, Tob1, Luc7l3, Ankrd40, Cacna1g, Spata20, Acsf2,
Lrrc59, Xylt2, Gm11542, Col1a1, ENSMUSG00000089404, Itga3, Dlx4os, Fam117a, Gm11521, Slc35b1, Gm29477, Spop, Nxph3, Ngfr, ENSMUSG00000084856, Zfp652, Zfp652os, Phospho1, Gngt2, Mir3063, Gm37179, Snf8, Ube2z, Calcoco2, ENSMUSG00000099107,
ENSMUSG00000099133, ENSMUSG00000078706, Hoxb9, Hoxb7, Hoxb6, Hoxb3os, Snx11, Cbx1, ENSMUSG00000081249, Copz2, Mir152, Cdk5rap3, D030028A08Rik, Prr15l, Sp2, Sp6, Gm11532, Scrn2, Tbkbp1, Npepps, Gm11592, Mrpl45, Gm11594, Socs7, ENSMUSG00000047988,
Srcin1, Mllt6, Cisd3, Pcgf2, Cwc25, Spmap1, Snora21, Rpl23, Fbxo47, Gm11630, Plxdc1, Cacnb1, Rpl19, Stac2, Fbxl20, Med1, Ppp1r1b, Stard3, 1700003D09Rik, Pnmt, Pgap3, Mien1, Gm12352, Zpbp2, Ormdl3,
Thra, Nr1d1, Msl1, Gm12359, Casc3, Rapgefl1, Cdc6, Smarce1, Krt222, Krt19, Jup, P3h4, Klhl10, Nt5c3b, Klhl11, Acly, Odad4, Cnp, Dnajc7, Hspb9, Rab5c, Kcnh4, Ghdc, Stat5b, Stat5a,
Stat3, Atp6v0a1, Naglu, Coasy, Mlx, Retreg3, Tubg1, Plekhh3, Ezh1, Ramp2, Wnk4, Coa3, Cntd1, Psme3, Rpl27, Ifi35, Rnd2, Nbr1, Brca1, Tmem106a, ENSMUSG00000065820, Rdm1, ENSMUSG00000065767, ENSMUSG00000064702, Arl4d,
Etv4, Mpp3, Mpp2, Nags, ENSMUSG00000087339, Lsm12, G6pc3, Hdac5, Mir8101, Tmub2, Ubtf, Rundc3a, Slc25a39, Grn, Fam171a2, ENSMUSG00000086283, Meioc, Ccdc43, Gjc1, Eftud2, Dnaaf19, Dcakd, Hexim1, Hexim2, ENSMUSG00000092371,
Map3k14, ENSMUSG00000078635, Arhgap27, ENSMUSG00000085733, Plekhm1, Rprml, Gosr2, C130046K22Rik, Arf2, Crhr1, Kansl1, Cdc27, Myl4, Itgb3, Mettl2, Tlk2, ENSMUSG00000099681, LOC115487808, Tanc2, Ace, Kcnh6, Dcaf7, Taco1, ENSMUSG00000085255, Map3k3,
Limd2, ENSMUSG00000075480, Strada, Ddx42, Ccdc47, Ftsj3, Psmc5, Smarcd2, Cd79b, Ern1, Snord104, Gm22711, ENSMUSG00000105884, Tex2, Polg2, Cep95, Ddx5, Smurf2, ENSMUSG00000099125, 1810010H24Rik, Nol11, Psmd12, Gm11649, Helz, ENSMUSG00000059706,
Cacng4, ENSMUSG00000087184, Cacng5, Mir7223, Prkca, Cep112, Axin2, Rgs9, Gna13, Gm11696, Arsg, Slc16a6, Wipi1, Prkar1a, Abca8b, Abca5, Sox9, ENSMUSG00000075437, ENSMUSG00000087259, Slc39a11, Cog1, Mtnap1, Vcf1, Cpsf4l, Cdc42ep4,
Sdk2, Rpl38, Ttyh2, Cd300c, Rab37, Fads6, Hid1, Cdr2l, Kctd2, Atp5pd, ENSMUSG00000085651, Armc7, Nt5c, Jpt1, Sumo2, Nup85, Gga3, Mrps7, Mif4gd, Grb2, Tmem94, Tsen54, Caskin2, Llgl2, Recql5,
Sap30bp, Itgb4, Galk1, Unc13d, Wbp2, Trim47, Acox1, Ten1, Evpl, Galr2, Exoc7, Rnf157, Prpsap1, Sphk1, Sphkos, Ube2o, Rhbdf2, Cygb, Prcd, Snhg16, Snord1c, St6galnac2, ENSMUSG00000056032, Mxra7, Mfsd11,
Srsf2, Mgat5b, Septin9, Gm11729, ENSMUSG00000054418, Tnrc6c, Tmc6, Tmc8, Gm11724, Syngr2, Gm20708, Afmid, Tk1, Birc5, Socs3, Cyth1, Usp36, Cbx2, Cbx4, ENSMUSG00000085548, Gm11752, Ccdc40, Tbc1d16, Gaa, Mir1932,
Rnf213, Nptx1, Gm11762, Rptor, ENSMUSG00000088670, Chmp6, Gm11766, Baiap2, Gm11767, Cep131, Tepsin, Ndufaf8, Slc38a10, ENSMUSG00000085636, ENSMUSG00000043993, Bahcc1, ENSMUSG00000085501, Faap100, Nploc4, Hgs, Arl16, Slc25a10, ENSMUSG00000086929, Gcgr, ENSMUSG00000084983,
Mcrip1, P4hb, Arhgdia, ENSMUSG00000102881, Pcyt2, Sirt7, Mir6936, Mafg, Pycr1, Myadml2, Myadml2os, Notum, Aspscr1, Cenpx, Lrrc45, Rac3, Dcxr, Gps1, Rfng, Fasn, Slc16a3, Csnk1d, Ogfod3, Hexd, Narf,
Foxk2, Wdr45b, Rab40b, Fn3krp, Qtgal, Metrnl, Rab10os, Rab10, Kif3c, Asxl2, 1110002L01Rik, Dtnb, Dnmt3a, Efr3b, Adcy3, Cenpo, Ptrhd1, Ncoa1, Itsn2, Gm3625, Sf3b6, Fkbp1b, Mfsd2b, ENSMUSG00000112723, Gdf7,
Hs1bp3, Rhob, Pum2, Sdc1, ENSMUSG00000096940, ENSMUSG00000042976, Laptm4a, Matn3, Wdr35, Ttc32, Rdh14, Kcns3, ENSMUSG00000103287, Smc6, Gen1, Rad51ap2, Cyria, Platr19, ENSMUSG00000097627, Gm40271, Nbas, Lratd1, Trib2, ENSMUSG00000097580, Lpin1,
Ntsr2, Greb1, E2f6, Rock2, Slc66a3, Pdia6, Atp6v1c2, Nol10, ENSMUSG00000114024, Odc1, Hpcal1, Gm49326, Gm9229, Zfp996, Gm48525, Gm49957, Gm49697, 1700030C10Rik, Asap2, Cpsf3, ENSMUSG00000062352, Iah1, Adam17, Gm49586, Ywhaq,
Gm4419, Gm19196, Gm47385, Grhl1, Cys1, Rrm2, Mboat2, 2900060N12Rik, Kidins220, ENSMUSG00000113774, Id2, Cmpk2, Sox11, Rps7, Rnaseh1, Adi1, Eipr1, Pxdn, Sntg2, Sh3yl1, Acp1, Fam110c, Lamb1, Dld, Dus4l,
Cog5, Hbp1, Nampt, Sypl1, 4933406C10Rik, Atxn7l1, F730043M19Rik, Polr1f, Twist1, Ahr, Gm48236, Tspan13, Bzw2, Ankmy2, Lrrc72, Crppa, ENSMUSG00000091007, Dgkb, Etv1, Ifrd1, Gm7008, Mir1938, ENSMUSG00000114166, Immp2l, ENSMUSG00000113370

Transcription factor: Klf5 (Kruppel-like transcription factor 5)
